Organism: Homo sapiens
Source: Harmonizome dataset GO Biological Process Annotations
Set type: biological process
Association: gene-biological process associations from curated gene annotations
Measurement: association by literature curation

Genes (28):
- INSR (insulin receptor)
- BAD (BCL2 associated agonist of cell death)
- ATG7 (autophagy related 7)
- PABPN1 (poly(A) binding protein nuclear 1)
- BCL2L1 (BCL2 like 1)
- RRAGA (Ras related GTP binding A)
- CLEC4M (C-type lectin domain family 4 member M)
- ALB (albumin)
- VAPB (VAMP associated protein B and C)
- TNIP1 (TNFAIP3 interacting protein 1)
- DAG1 (dystroglycan 1)
- HYAL2 (hyaluronidase 2)
- CD4 (CD4 molecule)
- SERPINB9 (serpin family B member 9)
- TLR2 (toll like receptor 2)
- SLC25A6 (solute carrier family 25 member 6)
- BCL2L11 (BCL2 like 11)
- SMAD3 (SMAD family member 3)
- EIF2AK2 (eukaryotic translation initiation factor 2 alpha kinase 2)
- RXRA (retinoid X receptor alpha)
- TYMS (thymidylate synthetase)
- NTRK3 (neurotrophic receptor tyrosine kinase 3)
- CPSF4 (cleavage and polyadenylation specific factor 4)
- HIPK2 (homeodomain interacting protein kinase 2)
- TGFB1 (transforming growth factor beta 1)
- ITGAV (integrin subunit alpha V)
- CD209 (CD209 molecule)
- C9 (complement C9)

Gene list: modification by symbiont of host morphology or physiology
The process in which a symbiont organism effects a change in the structure or processes of its host organism. (Gene Ontology, GO_0044003)
Link: http://amigo.geneontology.org/amigo/term/GO:0044003
